Organism: Saccharomyces cerevisiae S288C
Source: Alliance of Genome Resources disease annotations
Evidence codes: IEA electronic annotation

Associated genes (4):
- COY1 (CCAAT displacement transcription factor COY1): marker via orthology, IEA based on CUX1 (Hsa)
- RPS15 (40S ribosomal protein uS19 RPS15): marker via orthology, IEA based on Rps15 (Rno)
- VPS73 (putative sugar transporter): marker via orthology, IEA based on SLC2A2 (Hsa)
- VVS1 (Vvs1p): marker via orthology, IEA based on SLC2A2 (Hsa)

Disease: insulinoma
A pancreatic cystadenoma that is characterized by the overproduction of insulin.
Identifier: DOID:3892
Synonyms: beta-cell adenoma; beta-cell adenomas; beta-cell tumor; insulinomas; insulinoma tumor suppressor gene locus; insulin-producing tumor of islet cells
Parent terms: is a pancreatic cystadenoma; is a Islet Cell Adenoma
